# ubiquitin ligase complex (GO:0000151)

Organism: Homo sapiens
Source: miEAA, GO Annotations indirect mature

microRNAs (1493):
hsa-miR-4273, hsa-miR-8087, hsa-miR-6883-5p, hsa-miR-4522, hsa-miR-133a-3p, hsa-miR-603, hsa-miR-3616-3p, hsa-miR-588, hsa-miR-651-5p, hsa-miR-188-5p, hsa-miR-2116-5p, hsa-miR-34a-5p, hsa-miR-3926, hsa-miR-760, hsa-miR-363-3p, hsa-miR-4530, hsa-miR-509-3p, hsa-miR-758-5p, hsa-miR-488-5p, hsa-miR-6769b-5p, hsa-miR-454-5p, hsa-miR-140-3p, hsa-miR-6867-3p, hsa-miR-3125, hsa-miR-1200,
hsa-miR-6728-3p, hsa-miR-6790-3p, hsa-miR-6865-3p, hsa-miR-4476, hsa-miR-4525, hsa-miR-5680, hsa-miR-920, hsa-miR-30a-3p, hsa-miR-6515-5p, hsa-miR-4719, hsa-miR-7159-3p, hsa-miR-548aj-3p, hsa-miR-4638-5p, hsa-miR-4436b-3p, hsa-miR-3184-3p, hsa-miR-3675-5p, hsa-miR-4761-5p, hsa-let-7i-5p, hsa-miR-3925-5p, hsa-miR-4743-3p, hsa-miR-676-5p, hsa-miR-6833-3p, hsa-miR-3175, hsa-miR-518a-5p, hsa-miR-6746-5p,
hsa-miR-6739-3p, hsa-miR-199b-5p, hsa-miR-2117, hsa-miR-7976, hsa-miR-5698, hsa-miR-5089-5p, hsa-miR-93-3p, hsa-miR-3529-3p, hsa-miR-153-5p, hsa-miR-4330, hsa-miR-519b-3p, hsa-miR-3675-3p, hsa-miR-4652-3p, hsa-miR-497-5p, hsa-miR-512-3p, hsa-miR-302a-3p, hsa-miR-6780a-5p, hsa-miR-4422, hsa-miR-6862-5p, hsa-miR-2392, hsa-miR-382-5p, hsa-miR-548c-5p, hsa-miR-4472, hsa-miR-3133, hsa-miR-4717-3p,
hsa-miR-6797-5p, hsa-miR-6845-5p, hsa-miR-5047, hsa-miR-210-3p, hsa-miR-365a-5p, hsa-miR-6871-5p, hsa-miR-548ap-3p, hsa-miR-4279, hsa-miR-141-5p, hsa-miR-6791-3p, hsa-miR-99b-3p, hsa-miR-1255b-5p, hsa-miR-3691-5p, hsa-miR-499a-5p, hsa-miR-6876-3p, hsa-miR-873-3p, hsa-miR-4271, hsa-miR-4282, hsa-miR-3117-3p, hsa-miR-8056, hsa-miR-8055, hsa-miR-129-5p, hsa-let-7f-5p, hsa-miR-6881-5p, hsa-miR-657,
hsa-miR-181b-5p, hsa-miR-3120-5p, hsa-miR-3064-5p, hsa-miR-6513-3p, hsa-miR-504-3p, hsa-miR-1283, hsa-miR-147b-3p, hsa-miR-1234-3p, hsa-miR-140-5p, hsa-miR-2681-5p, hsa-miR-545-3p, hsa-miR-6835-5p, hsa-miR-526b-5p, hsa-miR-3668, hsa-miR-340-5p, hsa-miR-4287, hsa-miR-888-3p, hsa-miR-6735-5p, hsa-miR-3924, hsa-miR-615-3p, hsa-miR-147a, hsa-miR-6791-5p, hsa-miR-500a-5p, hsa-miR-4456, hsa-miR-4524a-5p,
hsa-miR-6504-3p, hsa-miR-4293, hsa-miR-4759, hsa-miR-298, hsa-miR-4307, hsa-miR-6769a-5p, hsa-miR-548c-3p, hsa-miR-1270, hsa-let-7b-3p, hsa-miR-208b-3p, hsa-miR-21-5p, hsa-miR-5001-5p, hsa-miR-3126-3p, hsa-miR-378a-5p, hsa-miR-373-3p, hsa-miR-4477b, hsa-miR-1324, hsa-miR-3663-3p, hsa-miR-3646, hsa-miR-6766-5p, hsa-miR-4445-5p, hsa-miR-1288-5p, hsa-miR-6500-3p, hsa-miR-4537, hsa-miR-571,
hsa-miR-4782-3p, hsa-miR-548t-5p, hsa-miR-4697-5p, hsa-miR-6759-5p, hsa-miR-3690, hsa-miR-4424, hsa-miR-331-5p, hsa-miR-1909-5p, hsa-miR-4323, hsa-miR-301a-3p, hsa-miR-576-5p, hsa-miR-548ad-5p, hsa-miR-191-3p, hsa-miR-4418, hsa-miR-374a-3p, hsa-miR-4540, hsa-miR-548f-3p, hsa-miR-6780a-3p, hsa-miR-936, hsa-miR-92b-3p, hsa-miR-4319, hsa-miR-5699-3p, hsa-miR-6505-3p, hsa-miR-297, hsa-miR-5583-3p,
hsa-let-7g-3p, hsa-miR-4283, hsa-miR-4514, hsa-miR-4488, hsa-miR-3915, hsa-miR-6724-5p, hsa-miR-4453, hsa-miR-1273h-5p, hsa-miR-10a-5p, hsa-miR-6715a-3p, hsa-miR-664b-3p, hsa-miR-6882-5p, hsa-miR-1263, hsa-miR-708-3p, hsa-miR-30a-5p, hsa-miR-320a-3p, hsa-miR-365b-5p, hsa-miR-3916, hsa-miR-424-5p, hsa-miR-4659a-5p, hsa-miR-3118, hsa-miR-4496, hsa-miR-6798-3p, hsa-miR-4433a-5p, hsa-miR-4781-3p,
hsa-miR-548ae-5p, hsa-miR-34a-3p, hsa-miR-6821-3p, hsa-miR-4676-5p, hsa-miR-193a-3p, hsa-miR-5587-5p, hsa-miR-1205, hsa-miR-516a-5p, hsa-miR-6818-3p, hsa-miR-1199-5p, hsa-miR-940, hsa-miR-6734-5p, hsa-miR-3613-3p, hsa-miR-3928-5p, hsa-miR-6873-3p, hsa-miR-1913, hsa-miR-7106-5p, hsa-miR-218-2-3p, hsa-miR-552-3p, hsa-miR-3202, hsa-miR-6885-3p, hsa-miR-5003-3p, hsa-miR-6832-5p, hsa-miR-6736-5p, hsa-miR-5703,
hsa-miR-5685, hsa-miR-5187-3p, hsa-miR-4435, hsa-miR-518c-3p, hsa-miR-6808-5p, hsa-miR-1185-1-3p, hsa-miR-7162-5p, hsa-miR-212-3p, hsa-miR-381-3p, hsa-miR-1245b-3p, hsa-miR-548aq-5p, hsa-miR-520g-3p, hsa-miR-522-3p, hsa-miR-377-5p, hsa-miR-6130, hsa-miR-4434, hsa-miR-6086, hsa-miR-6838-5p, hsa-miR-628-5p, hsa-miR-6731-5p, hsa-miR-766-3p, hsa-miR-221-3p, hsa-miR-4744, hsa-miR-1226-3p, hsa-miR-582-5p,
hsa-miR-3183, hsa-miR-548d-3p, hsa-miR-6758-5p, hsa-miR-150-5p, hsa-miR-8079, hsa-miR-514b-5p, hsa-miR-626, hsa-miR-548aa, hsa-miR-483-5p, hsa-miR-1284, hsa-miR-1321, hsa-miR-3188, hsa-miR-30c-5p, hsa-miR-1272, hsa-miR-548bb-3p, hsa-miR-302c-5p, hsa-miR-372-3p, hsa-miR-4753-3p, hsa-miR-548ag, hsa-miR-4690-5p, hsa-miR-3128, hsa-miR-513a-3p, hsa-miR-4695-5p, hsa-miR-6751-5p, hsa-miR-370-3p,
hsa-miR-6844, hsa-miR-3199, hsa-miR-4686, hsa-miR-3927-3p, hsa-miR-6816-5p, hsa-miR-5581-3p, hsa-miR-186-5p, hsa-miR-5189-3p, hsa-let-7a-3p, hsa-miR-4728-5p, hsa-miR-412-3p, hsa-miR-493-3p, hsa-miR-1197, hsa-miR-548ay-3p, hsa-miR-4278, hsa-miR-548au-3p, hsa-miR-6733-5p, hsa-miR-187-3p, hsa-miR-548ah-5p, hsa-miR-7156-3p, hsa-miR-1267, hsa-miR-4670-3p, hsa-miR-10b-5p, hsa-miR-4694-3p, hsa-miR-193b-5p,
hsa-miR-656-3p, hsa-miR-6840-3p, hsa-miR-125b-2-3p, hsa-miR-466, hsa-miR-7852-3p, hsa-miR-219b-3p, hsa-miR-6776-3p, hsa-miR-630, hsa-miR-8077, hsa-miR-891b, hsa-miR-186-3p, hsa-miR-3920, hsa-miR-4433a-3p, hsa-miR-671-5p, hsa-miR-6873-5p, hsa-miR-1468-3p, hsa-miR-4520-5p, hsa-miR-3155b, hsa-miR-516b-3p, hsa-miR-27a-5p, hsa-miR-4803, hsa-miR-1909-3p, hsa-miR-362-3p, hsa-miR-6893-5p, hsa-miR-892c-5p,
hsa-miR-4469, hsa-miR-2110, hsa-miR-4766-5p, hsa-miR-3960, hsa-miR-376c-3p, hsa-miR-1827, hsa-miR-487b-5p, hsa-miR-6767-3p, hsa-miR-302f, hsa-miR-5588-3p, hsa-miR-96-5p, hsa-miR-4509, hsa-miR-6848-5p, hsa-miR-944, hsa-miR-1268a, hsa-miR-8073, hsa-miR-128-2-5p, hsa-miR-574-5p, hsa-miR-3140-5p, hsa-miR-548at-3p, hsa-miR-149-3p, hsa-miR-26b-5p, hsa-miR-4654, hsa-miR-5590-3p, hsa-miR-6787-3p,
hsa-miR-1268b, hsa-miR-877-3p, hsa-miR-6795-3p, hsa-miR-125a-3p, hsa-miR-559, hsa-miR-4292, hsa-miR-7156-5p, hsa-miR-30e-3p, hsa-miR-4690-3p, hsa-miR-6858-3p, hsa-miR-7151-3p, hsa-miR-761, hsa-miR-557, hsa-miR-620, hsa-miR-7856-5p, hsa-miR-22-5p, hsa-miR-4736, hsa-miR-1303, hsa-miR-6768-3p, hsa-miR-1287-5p, hsa-miR-490-5p, hsa-miR-548b-5p, hsa-miR-6799-5p, hsa-miR-501-5p, hsa-miR-376b-5p,
hsa-miR-4756-5p, hsa-miR-4263, hsa-miR-4711-3p, hsa-miR-1343-5p, hsa-miR-510-5p, hsa-miR-7704, hsa-miR-1292-3p, hsa-miR-6511a-5p, hsa-miR-8072, hsa-miR-4757-5p, hsa-miR-5787, hsa-miR-4454, hsa-miR-3168, hsa-miR-518a-3p, hsa-miR-7844-5p, hsa-miR-558, hsa-miR-4726-3p, hsa-miR-6879-5p, hsa-miR-7110-3p, hsa-miR-1271-5p, hsa-miR-324-5p, hsa-miR-6770-5p, hsa-miR-4280, hsa-miR-7154-3p, hsa-miR-452-3p,
hsa-miR-383-5p, hsa-miR-6817-3p, hsa-miR-548ak, hsa-miR-509-3-5p, hsa-miR-586, hsa-miR-3182, hsa-miR-15b-5p, hsa-miR-6782-5p, hsa-miR-3913-3p, hsa-miR-551b-5p, hsa-miR-4274, hsa-miR-3929, hsa-miR-4421, hsa-miR-660-3p, hsa-miR-526b-3p, hsa-miR-5582-5p, hsa-miR-3137, hsa-miR-3143, hsa-miR-27b-5p, hsa-miR-6811-3p, hsa-miR-4750-5p, hsa-miR-6741-3p, hsa-miR-6733-3p, hsa-miR-6737-3p, hsa-miR-670-5p,
hsa-miR-3166, hsa-miR-136-5p, hsa-miR-548z, hsa-miR-495-3p, hsa-miR-107, hsa-miR-548ab, hsa-miR-3689a-3p, hsa-miR-6862-3p, hsa-miR-487b-3p, hsa-miR-6722-5p, hsa-miR-619-5p, hsa-miR-142-3p, hsa-miR-8485, hsa-miR-132-3p, hsa-miR-5696, hsa-miR-6878-3p, hsa-miR-4676-3p, hsa-miR-519c-3p, hsa-miR-17-3p, hsa-miR-371b-5p, hsa-miR-5692a, hsa-miR-548as-5p, hsa-miR-4493, hsa-miR-6831-3p, hsa-miR-5010-3p,
hsa-miR-4645-5p, hsa-miR-891a-3p, hsa-miR-4751, hsa-miR-6124, hsa-miR-4524b-3p, hsa-miR-3135b, hsa-miR-4499, hsa-miR-3191-5p, hsa-miR-18a-3p, hsa-miR-1185-2-3p, hsa-miR-541-3p, hsa-miR-324-3p, hsa-miR-3606-3p, hsa-miR-4723-5p, hsa-miR-30d-3p, hsa-miR-6750-3p, hsa-miR-6499-3p, hsa-miR-495-5p, hsa-miR-6785-5p, hsa-miR-4306, hsa-miR-548ap-5p, hsa-miR-4528, hsa-miR-190a-3p, hsa-miR-6764-5p, hsa-miR-4786-3p,
hsa-miR-4486, hsa-miR-6813-5p, hsa-miR-100-5p, hsa-miR-498-5p, hsa-miR-15a-5p, hsa-miR-197-5p, hsa-miR-3184-5p, hsa-miR-4742-5p, hsa-miR-106a-5p, hsa-miR-1228-3p, hsa-miR-6884-5p, hsa-miR-496, hsa-miR-101-3p, hsa-miR-646, hsa-miR-6867-5p, hsa-miR-548v, hsa-miR-6780b-5p, hsa-miR-6079, hsa-miR-2467-5p, hsa-miR-5088-3p, hsa-miR-921, hsa-miR-340-3p, hsa-miR-4746-3p, hsa-miR-3689c, hsa-miR-3126-5p,
hsa-miR-150-3p, hsa-miR-18a-5p, hsa-miR-2114-5p, hsa-miR-5701, hsa-miR-144-3p, hsa-miR-3174, hsa-miR-6869-5p, hsa-miR-6133, hsa-miR-302a-5p, hsa-miR-3681-3p, hsa-miR-6810-5p, hsa-miR-3972, hsa-miR-6842-5p, hsa-miR-3158-5p, hsa-miR-6165, hsa-miR-208b-5p, hsa-miR-497-3p, hsa-miR-1307-3p, hsa-miR-20a-5p, hsa-miR-4452, hsa-miR-5693, hsa-miR-19b-3p, hsa-miR-3934-5p, hsa-miR-6847-5p, hsa-miR-6722-3p,
hsa-miR-183-3p, hsa-miR-889-3p, hsa-miR-93-5p, hsa-miR-4796-3p, hsa-miR-92a-3p, hsa-miR-196a-5p, hsa-miR-4474-5p, hsa-miR-759, hsa-miR-543, hsa-miR-556-5p, hsa-miR-548n, hsa-miR-3151-5p, hsa-miR-1178-5p, hsa-miR-642b-3p, hsa-miR-2861, hsa-miR-6825-5p, hsa-miR-3163, hsa-miR-23b-3p, hsa-miR-5691, hsa-miR-6516-5p, hsa-miR-4789-3p, hsa-miR-485-5p, hsa-miR-4680-3p, hsa-miR-6854-3p, hsa-miR-4328,
hsa-miR-6506-5p, hsa-miR-545-5p, hsa-miR-6762-5p, hsa-miR-127-5p, hsa-miR-3194-3p, hsa-miR-4703-5p, hsa-miR-373-5p, hsa-miR-1257, hsa-miR-662, hsa-miR-5008-3p, hsa-miR-4310, hsa-miR-1304-3p, hsa-miR-6836-3p, hsa-miR-548av-5p, hsa-miR-548aj-5p, hsa-miR-548a-3p, hsa-miR-3190-3p, hsa-miR-27a-3p, hsa-miR-5092, hsa-miR-6864-5p, hsa-miR-6748-5p, hsa-miR-5584-5p, hsa-miR-5197-3p, hsa-miR-125b-5p, hsa-miR-4505,
hsa-miR-4519, hsa-miR-892c-3p, hsa-miR-617, hsa-miR-4533, hsa-miR-548at-5p, hsa-miR-3074-3p, hsa-miR-6511b-3p, hsa-miR-6511a-3p, hsa-miR-764, hsa-miR-3671, hsa-miR-4295, hsa-miR-208a-5p, hsa-miR-4739, hsa-miR-6818-5p, hsa-miR-320b, hsa-miR-98-5p, hsa-miR-367-5p, hsa-miR-153-3p, hsa-miR-346, hsa-miR-338-5p, hsa-miR-6796-3p, hsa-miR-130b-5p, hsa-miR-520e-3p, hsa-miR-544a, hsa-miR-103a-2-5p,
hsa-miR-570-3p, hsa-miR-3923, hsa-miR-4657, hsa-miR-143-5p, hsa-miR-222-3p, hsa-miR-4793-3p, hsa-miR-508-3p, hsa-miR-1237-5p, hsa-miR-5579-5p, hsa-miR-4762-5p, hsa-miR-6081, hsa-miR-6806-5p, hsa-miR-3065-3p, hsa-miR-302c-3p, hsa-miR-6819-3p, hsa-miR-34c-5p, hsa-miR-1305, hsa-miR-3121-3p, hsa-miR-7853-5p, hsa-miR-1264, hsa-miR-6752-5p, hsa-miR-7157-3p, hsa-miR-4802-5p, hsa-miR-5690, hsa-miR-4764-5p,
hsa-miR-378a-3p, hsa-miR-4693-3p, hsa-miR-375-3p, hsa-miR-103a-3p, hsa-miR-1285-3p, hsa-miR-4487, hsa-miR-494-3p, hsa-miR-4296, hsa-miR-595, hsa-miR-5580-3p, hsa-miR-642a-3p, hsa-miR-5000-3p, hsa-miR-590-5p, hsa-miR-376c-5p, hsa-miR-4662a-5p, hsa-miR-2053, hsa-miR-4732-3p, hsa-miR-3187-5p, hsa-miR-3674, hsa-miR-95-5p, hsa-miR-6853-5p, hsa-miR-6883-3p, hsa-miR-4668-5p, hsa-miR-4269, hsa-miR-30c-2-3p,
hsa-miR-1252-5p, hsa-miR-301b-3p, hsa-miR-18b-5p, hsa-miR-8052, hsa-miR-6846-5p, hsa-miR-6771-5p, hsa-miR-423-3p, hsa-miR-1301-3p, hsa-miR-4784, hsa-miR-4752, hsa-miR-4786-5p, hsa-miR-4266, hsa-miR-520f-5p, hsa-miR-766-5p, hsa-miR-577, hsa-miR-4538, hsa-miR-4772-3p, hsa-miR-4257, hsa-miR-6129, hsa-miR-4516, hsa-miR-5681b, hsa-miR-1273h-3p, hsa-miR-6885-5p, hsa-miR-625-5p, hsa-miR-6073,
hsa-miR-513c-5p, hsa-miR-4799-5p, hsa-miR-24-3p, hsa-miR-4641, hsa-miR-616-5p, hsa-miR-548k, hsa-miR-7158-5p, hsa-miR-548az-5p, hsa-miR-4790-3p, hsa-miR-6766-3p, hsa-miR-1277-5p, hsa-miR-6794-5p, hsa-miR-188-3p, hsa-miR-6886-3p, hsa-miR-212-5p, hsa-miR-4470, hsa-miR-580-5p, hsa-miR-548am-3p, hsa-miR-5011-5p, hsa-miR-8069, hsa-miR-19b-2-5p, hsa-miR-520c-3p, hsa-miR-4656, hsa-miR-6501-3p, hsa-miR-4735-3p,
hsa-miR-5589-5p, hsa-miR-371a-3p, hsa-miR-4667-5p, hsa-miR-4267, hsa-miR-9-5p, hsa-miR-548ba, hsa-miR-30b-5p, hsa-miR-423-5p, hsa-miR-4447, hsa-miR-5009-3p, hsa-miR-1227-3p, hsa-miR-4492, hsa-miR-124-3p, hsa-miR-4801, hsa-miR-7-5p, hsa-miR-8054, hsa-miR-122-5p, hsa-miR-1281, hsa-miR-3155a, hsa-miR-4709-5p, hsa-miR-34b-5p, hsa-miR-708-5p, hsa-miR-2052, hsa-miR-4301, hsa-miR-4727-3p,
hsa-miR-548t-3p, hsa-miR-4668-3p, hsa-miR-5586-3p, hsa-miR-4438, hsa-miR-6715b-3p, hsa-miR-302e, hsa-miR-3686, hsa-miR-585-3p, hsa-miR-4458, hsa-miR-6809-3p, hsa-miR-6831-5p, hsa-miR-483-3p, hsa-miR-146a-5p, hsa-miR-3162-5p, hsa-miR-154-3p, hsa-miR-3658, hsa-miR-4322, hsa-miR-656-5p, hsa-miR-548aw, hsa-miR-605-3p, hsa-miR-4779, hsa-miR-655-5p, hsa-miR-4684-5p, hsa-miR-196b-5p, hsa-miR-6771-3p,
hsa-miR-3191-3p, hsa-miR-4691-3p, hsa-miR-5008-5p, hsa-miR-6077, hsa-miR-6732-5p, hsa-miR-3652, hsa-let-7a-5p, hsa-miR-4733-5p, hsa-miR-6833-5p, hsa-miR-6715b-5p, hsa-let-7c-3p, hsa-miR-6860, hsa-miR-4776-5p, hsa-miR-3144-5p, hsa-miR-653-5p, hsa-miR-6756-5p, hsa-miR-199a-3p, hsa-miR-3153, hsa-miR-519a-3p, hsa-miR-3157-5p, hsa-miR-922, hsa-miR-29a-3p, hsa-miR-6836-5p, hsa-miR-449c-5p, hsa-miR-548w,
hsa-miR-200b-3p, hsa-miR-1228-5p, hsa-miR-3944-5p, hsa-miR-4672, hsa-miR-5582-3p, hsa-miR-1976, hsa-miR-4433b-3p, hsa-miR-1224-3p, hsa-miR-3941, hsa-miR-548bb-5p, hsa-miR-591, hsa-miR-505-3p, hsa-miR-6828-5p, hsa-miR-6757-5p, hsa-miR-224-3p, hsa-miR-580-3p, hsa-miR-3122, hsa-miR-6807-5p, hsa-miR-3679-3p, hsa-miR-105-5p, hsa-miR-7111-5p, hsa-miR-593-3p, hsa-miR-524-5p, hsa-miR-548i, hsa-miR-4699-3p,
hsa-miR-3190-5p, hsa-miR-96-3p, hsa-miR-4731-5p, hsa-miR-4473, hsa-miR-5190, hsa-miR-6859-5p, hsa-miR-5579-3p, hsa-miR-3180-3p, hsa-miR-196a-3p, hsa-miR-632, hsa-miR-548g-5p, hsa-miR-191-5p, hsa-miR-155-3p, hsa-miR-4652-5p, hsa-miR-3115, hsa-miR-549a-3p, hsa-miR-1278, hsa-miR-6500-5p, hsa-miR-6851-3p, hsa-miR-6769b-3p, hsa-miR-3178, hsa-miR-7847-3p, hsa-miR-6888-5p, hsa-miR-509-5p, hsa-miR-128-3p,
hsa-miR-6778-5p, hsa-miR-610, hsa-miR-548e-3p, hsa-miR-3123, hsa-miR-1322, hsa-miR-7150, hsa-miR-4797-5p, hsa-miR-1227-5p, hsa-miR-6514-5p, hsa-miR-5093, hsa-miR-4768-5p, hsa-miR-3910, hsa-miR-1306-5p, hsa-miR-19b-1-5p, hsa-miR-33a-5p, hsa-miR-7113-3p, hsa-miR-25-3p, hsa-miR-200c-3p, hsa-miR-106a-3p, hsa-miR-374c-5p, hsa-miR-33a-3p, hsa-miR-2467-3p, hsa-miR-3120-3p, hsa-miR-6501-5p, hsa-let-7e-5p,
hsa-let-7d-5p, hsa-miR-548h-3p, hsa-miR-199a-5p, hsa-miR-128-1-5p, hsa-miR-627-3p, hsa-miR-6864-3p, hsa-miR-569, hsa-miR-3196, hsa-miR-455-3p, hsa-miR-3617-3p, hsa-miR-4666b, hsa-miR-1229-5p, hsa-miR-1224-5p, hsa-miR-511-5p, hsa-miR-129-1-3p, hsa-miR-152-3p, hsa-miR-504-5p, hsa-miR-548ar-5p, hsa-miR-6870-5p, hsa-miR-4465, hsa-miR-4760-3p, hsa-miR-548as-3p, hsa-miR-3165, hsa-miR-6811-5p, hsa-miR-149-5p,
hsa-miR-4300, hsa-miR-2054, hsa-miR-6739-5p, hsa-miR-6876-5p, hsa-miR-4692, hsa-miR-32-5p, hsa-miR-300, hsa-miR-4302, hsa-miR-6890-5p, hsa-miR-548x-3p, hsa-miR-6853-3p, hsa-miR-6747-3p, hsa-miR-548ar-3p, hsa-miR-4432, hsa-miR-887-5p, hsa-miR-579-3p, hsa-miR-7843-5p, hsa-miR-3189-3p, hsa-miR-328-5p, hsa-miR-1226-5p, hsa-miR-146a-3p, hsa-miR-4318, hsa-miR-3685, hsa-miR-376a-3p, hsa-miR-372-5p,
hsa-miR-590-3p, hsa-miR-6761-3p, hsa-miR-567, hsa-miR-3152-3p, hsa-miR-4288, hsa-miR-4312, hsa-miR-548av-3p, hsa-miR-6743-5p, hsa-miR-148a-3p, hsa-miR-3129-5p, hsa-miR-329-3p, hsa-miR-612, hsa-miR-4474-3p, hsa-miR-4667-3p, hsa-miR-502-5p, hsa-miR-575, hsa-miR-106b-5p, hsa-miR-138-2-3p, hsa-miR-33b-5p, hsa-miR-1285-5p, hsa-miR-6134, hsa-miR-527, hsa-miR-628-3p, hsa-miR-4723-3p, hsa-miR-6126,
hsa-miR-6875-3p, hsa-miR-1207-5p, hsa-miR-520d-5p, hsa-miR-1252-3p, hsa-miR-181a-5p, hsa-miR-6742-5p, hsa-miR-548j-3p, hsa-miR-6894-3p, hsa-miR-29a-5p, hsa-miR-130b-3p, hsa-miR-223-5p, hsa-miR-4763-3p, hsa-miR-29c-3p, hsa-miR-548ac, hsa-miR-1910-3p, hsa-miR-216b-3p, hsa-miR-6796-5p, hsa-miR-1262, hsa-miR-596, hsa-miR-199b-3p, hsa-miR-4678, hsa-miR-4535, hsa-miR-4430, hsa-miR-425-5p, hsa-miR-2115-5p,
hsa-miR-4531, hsa-miR-15a-3p, hsa-miR-219a-1-3p, hsa-miR-5189-5p, hsa-miR-215-5p, hsa-miR-6793-3p, hsa-miR-29b-2-5p, hsa-miR-4510, hsa-miR-155-5p, hsa-miR-376a-5p, hsa-miR-4666a-3p, hsa-miR-6516-3p, hsa-miR-548au-5p, hsa-miR-449a, hsa-miR-519d-3p, hsa-miR-513a-5p, hsa-miR-888-5p, hsa-miR-6843-3p, hsa-miR-379-3p, hsa-miR-1253, hsa-miR-6514-3p, hsa-miR-4716-3p, hsa-miR-1296-5p, hsa-miR-3689b-3p, hsa-miR-6805-3p,
hsa-miR-516a-3p, hsa-miR-6127, hsa-miR-3667-3p, hsa-miR-4633-3p, hsa-miR-4999-5p, hsa-miR-19a-5p, hsa-miR-4763-5p, hsa-miR-194-5p, hsa-miR-361-3p, hsa-miR-4696, hsa-miR-4740-3p, hsa-miR-409-3p, hsa-miR-581, hsa-miR-4500, hsa-miR-4524a-3p, hsa-miR-561-5p, hsa-miR-5087, hsa-miR-3975, hsa-miR-142-5p, hsa-miR-3919, hsa-miR-4423-5p, hsa-miR-1289, hsa-miR-4704-3p, hsa-miR-4308, hsa-miR-4724-5p,
hsa-miR-193b-3p, hsa-miR-6732-3p, hsa-miR-6809-5p, hsa-miR-6870-3p, hsa-miR-539-3p, hsa-miR-3621, hsa-miR-6513-5p, hsa-miR-4674, hsa-miR-200c-5p, hsa-miR-4643, hsa-miR-4700-5p, hsa-miR-345-3p, hsa-miR-624-3p, hsa-miR-6802-3p, hsa-miR-376b-3p, hsa-miR-3620-3p, hsa-miR-1202, hsa-miR-3942-3p, hsa-miR-181d-5p, hsa-miR-4444, hsa-miR-7705, hsa-miR-4253, hsa-miR-6804-5p, hsa-let-7f-2-3p, hsa-miR-330-5p,
hsa-miR-6855-3p, hsa-miR-6720-5p, hsa-miR-654-5p, hsa-miR-384, hsa-miR-208a-3p, hsa-miR-6841-3p, hsa-miR-4683, hsa-miR-6744-3p, hsa-miR-4475, hsa-miR-6768-5p, hsa-miR-514b-3p, hsa-miR-3148, hsa-let-7b-5p, hsa-miR-3116, hsa-miR-584-5p, hsa-miR-1915-3p, hsa-miR-6795-5p, hsa-miR-6893-3p, hsa-miR-4767, hsa-miR-6752-3p, hsa-miR-670-3p, hsa-miR-429, hsa-miR-487a-5p, hsa-miR-4649-3p, hsa-miR-410-3p,
hsa-miR-342-3p, hsa-miR-130a-3p, hsa-miR-4694-5p, hsa-miR-6805-5p, hsa-miR-1914-3p, hsa-miR-604, hsa-miR-587, hsa-miR-3616-5p, hsa-miR-518d-3p, hsa-miR-6866-5p, hsa-miR-424-3p, hsa-miR-1206, hsa-miR-6727-3p, hsa-miR-325, hsa-miR-4671-3p, hsa-miR-4642, hsa-miR-4324, hsa-miR-6854-5p, hsa-miR-30b-3p, hsa-miR-374b-3p, hsa-miR-7854-3p, hsa-miR-6895-3p, hsa-miR-455-5p, hsa-miR-3127-3p, hsa-miR-3622b-5p,
hsa-miR-3663-5p, hsa-miR-6507-5p, hsa-miR-8071, hsa-miR-433-5p, hsa-miR-548o-5p, hsa-miR-769-5p, hsa-miR-8089, hsa-miR-6744-5p, hsa-miR-4294, hsa-miR-520a-3p, hsa-miR-5195-5p, hsa-miR-548d-5p, hsa-miR-411-3p, hsa-miR-5194, hsa-miR-615-5p, hsa-miR-3180, hsa-miR-6720-3p, hsa-miR-570-5p, hsa-miR-371a-5p, hsa-miR-4659b-5p, hsa-miR-6716-5p, hsa-miR-6877-3p, hsa-miR-548g-3p, hsa-miR-6748-3p, hsa-miR-548ai,
hsa-miR-655-3p, hsa-miR-1255a, hsa-miR-493-5p, hsa-miR-219a-5p, hsa-miR-649, hsa-miR-5004-5p, hsa-miR-8080, hsa-miR-6848-3p, hsa-let-7g-5p, hsa-miR-4477a, hsa-miR-544b, hsa-miR-205-3p, hsa-miR-4457, hsa-miR-6858-5p, hsa-miR-629-5p, hsa-miR-450a-5p, hsa-miR-5196-5p, hsa-miR-4695-3p, hsa-miR-6856-5p, hsa-miR-552-5p, hsa-miR-650, hsa-miR-3074-5p, hsa-miR-5708, hsa-miR-4265, hsa-miR-510-3p,
hsa-miR-4708-3p, hsa-miR-6788-5p, hsa-miR-5591-5p, hsa-miR-3130-3p, hsa-miR-3179, hsa-miR-4467, hsa-miR-98-3p, hsa-miR-664a-5p, hsa-miR-4701-3p, hsa-miR-548y, hsa-miR-3136-5p, hsa-miR-873-5p, hsa-miR-4635, hsa-miR-3912-5p, hsa-miR-4436a, hsa-miR-2682-5p, hsa-miR-3666, hsa-miR-520h, hsa-miR-5186, hsa-miR-125a-5p, hsa-miR-500b-3p, hsa-miR-6830-3p, hsa-miR-3976, hsa-miR-4682, hsa-miR-3973,
hsa-miR-452-5p, hsa-miR-22-3p, hsa-miR-1275, hsa-miR-3667-5p, hsa-miR-6083, hsa-miR-1298-3p, hsa-miR-222-5p, hsa-miR-548am-5p, hsa-miR-4506, hsa-miR-5191, hsa-miR-564, hsa-miR-665, hsa-miR-4771, hsa-miR-4495, hsa-miR-4722-3p, hsa-miR-631, hsa-miR-183-5p, hsa-miR-1249-5p, hsa-miR-4802-3p, hsa-miR-6736-3p, hsa-miR-6759-3p, hsa-miR-5589-3p, hsa-let-7f-1-3p, hsa-miR-6803-5p, hsa-miR-6834-3p,
hsa-miR-3612, hsa-miR-4648, hsa-miR-4291, hsa-miR-8075, hsa-miR-4677-5p, hsa-miR-485-3p, hsa-miR-503-3p, hsa-miR-4774-3p, hsa-miR-6511b-5p, hsa-miR-3176, hsa-miR-1233-5p, hsa-miR-634, hsa-miR-20b-5p, hsa-miR-4517, hsa-miR-4687-5p, hsa-miR-454-3p, hsa-miR-122-3p, hsa-miR-4639-3p, hsa-miR-192-5p, hsa-miR-887-3p, hsa-miR-6512-3p, hsa-miR-1304-5p, hsa-miR-4709-3p, hsa-miR-3670, hsa-miR-6076,
hsa-miR-5192, hsa-miR-20b-3p, hsa-miR-198, hsa-miR-4688, hsa-miR-4498, hsa-miR-1247-3p, hsa-miR-6729-3p, hsa-miR-744-3p, hsa-miR-3714, hsa-miR-4523, hsa-miR-3154, hsa-miR-491-3p, hsa-let-7a-2-3p, hsa-miR-3614-5p, hsa-miR-6872-3p, hsa-miR-1183, hsa-miR-4268, hsa-miR-195-5p, hsa-miR-132-5p, hsa-miR-205-5p, hsa-miR-548s, hsa-miR-7162-3p, hsa-miR-9500, hsa-miR-6797-3p, hsa-miR-6875-5p,
hsa-miR-3609, hsa-miR-221-5p, hsa-miR-4276, hsa-miR-548m, hsa-miR-3922-3p, hsa-miR-1180-5p, hsa-miR-6783-5p, hsa-miR-335-5p, hsa-miR-3160-3p, hsa-miR-4725-5p, hsa-miR-16-1-3p, hsa-miR-302d-3p, hsa-miR-192-3p, hsa-miR-411-5p, hsa-miR-182-5p, hsa-miR-4665-5p, hsa-miR-6751-3p, hsa-miR-6812-3p, hsa-miR-518f-3p, hsa-miR-218-5p, hsa-miR-4524b-5p, hsa-miR-4729, hsa-miR-661, hsa-miR-762, hsa-miR-5197-5p,
hsa-miR-299-5p, hsa-miR-380-3p, hsa-miR-7109-5p, hsa-miR-877-5p, hsa-miR-8076, hsa-miR-637, hsa-miR-1258, hsa-miR-431-5p, hsa-miR-4272, hsa-miR-3913-5p, hsa-miR-548j-5p, hsa-miR-3150b-3p, hsa-miR-7977, hsa-miR-548e-5p, hsa-miR-1914-5p, hsa-miR-6758-3p, hsa-miR-606, hsa-miR-6085, hsa-miR-1-3p, hsa-miR-491-5p, hsa-miR-30c-1-3p, hsa-miR-1265, hsa-miR-216a-3p, hsa-miR-7515, hsa-miR-539-5p,
hsa-miR-4478, hsa-miR-216a-5p, hsa-miR-214-3p, hsa-miR-20a-3p, hsa-miR-4634, hsa-miR-185-5p, hsa-miR-1229-3p, hsa-miR-197-3p, hsa-miR-4795-5p, hsa-miR-6756-3p, hsa-miR-6829-3p, hsa-miR-6504-5p, hsa-miR-484, hsa-miR-383-3p, hsa-miR-3152-5p, hsa-miR-134-5p, hsa-miR-583, hsa-miR-6827-3p, hsa-miR-6887-5p, hsa-miR-5002-5p, hsa-miR-512-5p, hsa-miR-6894-5p, hsa-miR-640, hsa-miR-3132, hsa-miR-4710,
hsa-miR-7160-5p, hsa-miR-4513, hsa-miR-25-5p, hsa-miR-6890-3p, hsa-miR-892b, hsa-miR-503-5p, hsa-miR-5697, hsa-miR-3934-3p, hsa-miR-4742-3p, hsa-miR-8085, hsa-miR-548az-3p, hsa-miR-2355-5p, hsa-miR-4491, hsa-miR-181c-5p, hsa-miR-518b, hsa-miR-514a-3p, hsa-miR-7849-3p, hsa-miR-367-3p, hsa-miR-3185, hsa-miR-1236-5p, hsa-miR-4765, hsa-miR-7112-3p, hsa-miR-6834-5p, hsa-miR-331-3p, hsa-miR-6824-5p,
hsa-miR-548b-3p, hsa-miR-129-2-3p, hsa-miR-421, hsa-miR-6881-3p, hsa-miR-1184, hsa-miR-3942-5p, hsa-miR-299-3p, hsa-miR-30e-5p, hsa-miR-219a-2-3p, hsa-miR-4482-3p, hsa-miR-765, hsa-miR-4316, hsa-miR-651-3p, hsa-miR-4755-3p, hsa-miR-5010-5p, hsa-miR-4286, hsa-miR-4725-3p, hsa-miR-607, hsa-miR-4437, hsa-miR-573, hsa-miR-1225-3p, hsa-miR-548an, hsa-miR-6132, hsa-miR-643, hsa-miR-133b,
hsa-miR-203a-5p, hsa-miR-4731-3p, hsa-miR-450a-1-3p, hsa-miR-16-5p, hsa-miR-3121-5p, hsa-miR-4485-5p, hsa-miR-1251-3p, hsa-miR-942-5p, hsa-miR-378g, hsa-miR-2276-3p, hsa-miR-4732-5p, hsa-miR-4738-3p, hsa-miR-4700-3p, hsa-let-7c-5p, hsa-miR-7109-3p, hsa-miR-6730-3p, hsa-miR-6777-3p, hsa-miR-148b-3p, hsa-miR-92a-2-5p, hsa-miR-511-3p, hsa-miR-548x-5p, hsa-miR-636, hsa-miR-6845-3p, hsa-miR-5694, hsa-miR-3662,
hsa-miR-7107-5p, hsa-miR-6760-5p, hsa-miR-6874-5p, hsa-miR-7159-5p, hsa-miR-338-3p, hsa-miR-4689, hsa-miR-4722-5p, hsa-miR-4768-3p, hsa-miR-7114-3p, hsa-miR-4789-5p, hsa-miR-3200-5p, hsa-miR-4660, hsa-miR-548f-5p, hsa-miR-3149, hsa-miR-507, hsa-miR-124-5p, hsa-miR-148a-5p, hsa-miR-4439, hsa-miR-339-5p, hsa-miR-508-5p, hsa-miR-449b-5p, hsa-miR-3619-5p, hsa-miR-4715-3p, hsa-miR-513c-3p, hsa-miR-1273c,
hsa-miR-195-3p, hsa-miR-1286, hsa-miR-1245a, hsa-miR-1297, hsa-miR-6089, hsa-miR-6849-3p, hsa-miR-548l, hsa-miR-939-5p, hsa-miR-1233-3p, hsa-miR-193a-5p, hsa-miR-203a-3p, hsa-miR-26a-5p, hsa-miR-520b-3p, hsa-miR-1296-3p, hsa-miR-4320, hsa-miR-139-5p, hsa-miR-548ae-3p, hsa-miR-520d-3p, hsa-miR-4753-5p, hsa-miR-3187-3p, hsa-miR-4632-5p, hsa-miR-4775, hsa-miR-767-3p, hsa-miR-6784-3p, hsa-miR-6880-5p,
hsa-miR-5100, hsa-miR-744-5p, hsa-miR-548ah-3p, hsa-miR-6878-5p, hsa-miR-185-3p, hsa-miR-6892-5p, hsa-miR-605-5p, hsa-miR-31-3p, hsa-miR-19a-3p, hsa-miR-3945, hsa-miR-106b-3p, hsa-miR-6806-3p, hsa-miR-548h-5p, hsa-miR-7157-5p, hsa-miR-136-3p, hsa-miR-487a-3p, hsa-miR-6738-5p, hsa-miR-6786-5p, hsa-miR-4794, hsa-miR-6857-3p, hsa-miR-16-2-3p, hsa-miR-4451, hsa-miR-4255, hsa-miR-3672, hsa-miR-548ay-5p,
hsa-miR-4685-3p, hsa-miR-29b-3p, hsa-miR-4644, hsa-miR-27b-3p, hsa-miR-3688-3p, hsa-miR-6835-3p, hsa-miR-6773-5p, hsa-miR-4707-3p, hsa-miR-4423-3p, hsa-miR-4284, hsa-miR-6510-5p, hsa-miR-658, hsa-miR-6721-5p, hsa-miR-6778-3p, hsa-miR-576-3p, hsa-miR-30d-5p, hsa-miR-548aq-3p, hsa-miR-3140-3p, hsa-miR-17-5p, hsa-miR-489-3p, hsa-miR-3664-3p, hsa-miR-296-5p, hsa-miR-302b-3p, hsa-miR-138-5p, hsa-miR-3665,
hsa-miR-4701-5p, hsa-miR-6726-5p, hsa-miR-5001-3p, hsa-miR-6800-3p, hsa-miR-6789-5p, hsa-miR-4747-5p, hsa-miR-4455, hsa-miR-4769-5p, hsa-miR-6779-5p, hsa-miR-548a-5p, hsa-miR-1182, hsa-miR-513b-5p, hsa-miR-7110-5p, hsa-miR-4673, hsa-miR-4254, hsa-miR-2113, hsa-miR-7155-5p, hsa-miR-1178-3p
